# basement membrane assembly

Organism: Xenopus tropicalis
Source: Gene Ontology annotations
Aspect: biological process
Evidence codes: IBA biological aspect of ancestor; IEA electronic annotation

The aggregation, arrangement and bonding together of a set of components to form a basement membrane, a part of the extracellular region that consists of a thin layer of dense material found in various animal tissues interposed between the cells and the adjacent connective tissue.

Genes annotated directly (1):
- pxdn (peroxidasin): acts upstream of or within, IEA

Genes annotated directly: involved in, IBA (6):
LOC100494394, XB5969698, lamb4, lamb1, lamb3, ntn4

Identifier: GO:0070831
Parent terms: is a basement membrane organization; is a extracellular matrix assembly
